endothelial cell differentiation
Gallus gallus, Gene Ontology annotations

The process in which a mesodermal, bone marrow or neural crest cell acquires specialized features of an endothelial cell, a thin flattened cell. A layer of such cells lines the inside surfaces of body cavities, blood vessels, and lymph vessels, making up the endothelium.

Identifier: GO:0045446
Parent terms: is a epithelial cell differentiation; part of endothelium development
Child terms with annotated genes: endothelial cell development (24); cardiac endothelial cell differentiation (4); lymphatic endothelial cell differentiation (3); blood vessel endothelial cell differentiation (3); endothelial cell fate commitment (5)
Aspect: biological process
Evidence codes: IBA biological aspect of ancestor; IEA electronic annotation

Genes annotated directly (4):
- VEGFRKDRL (vascular endothelial growth factor receptor kdr-like): involved in, IBA
- FBN1 (fibrillin 1): involved in, IEA
- FSTL1 (follistatin like 1): involved in, IEA
- KDR (kinase insert domain receptor): involved in, IBA

Further genes annotated to more specific terms (33):
- A0A8V0Z084
- A0A8V1AKK7
- AMOTL2 (angiomotin like 2)
- ANXA2 (annexin A2)
- ATVR1 (serine/threonine-protein kinase receptor)
- BMPR2 (bone morphogenetic protein receptor type 2)
- CDH5 (cadherin 5)
- COL18A1 (collagen, type XVIII, alpha 1)
- CUL3 (cullin 3)
- DLL1 (delta like canonical Notch ligand 1)
- DSP (desmoplakin)
- EMID1 (EMI domain containing 1)
- EZR (ezrin)
- HPSE (heparanase)
- KCTD10 (potassium channel tetramerization domain containing 10)
- MARVELD2 (MARVEL domain containing 2)
- MSN (moesin)
- NOTCH1 (notch 1)
- NR2F2 (nuclear receptor subfamily 2 group F member 2)
- NRG1 (neuregulin 1)
- PECAM1 (platelet and endothelial cell adhesion molecule 1)
- PPP1R16B (protein phosphatase 1 regulatory subunit 16B)
- PROX1 (prospero homeobox 1)
- RAP1B (RAP1B, member of RAS oncogene family)
- RAPGEF2 (Rap guanine nucleotide exchange factor 2)
- RAPGEF3 (Rap guanine nucleotide exchange factor 3)
- RBPJ (recombination signal binding protein for immunoglobulin kappa J region)
- RDX (radixin)
- STC1 (stanniocalcin 1)
- TJP1 (tight junction protein 1)
- TJP2 (tight junction protein 2)
- TJP3 (tight junction protein 3)
- UBIAD1 (UbiA prenyltransferase domain containing 1)
